Organism: Salmonella enterica Typhimurium LT2
Source: iModulonDB, dataset core
Method: independent component analysis of an RNA expression compendium
Expression variance explained: 1.51%

Member genes:
- yadI (STM0178): putative PTS enzyme [Carbohydrate transport and metabolism]
- dcuC (STM0627): DcuC family, dicarboxylate transporter [Energy production and conversion]
- dmsA (STM0964): anaerobic dimethyl sulfoxide reductase, subunit A [Energy production and conversion]
- focA (STM0974): formate transporter [Inorganic ion transport and metabolism]
- pepT (STM1227): putative peptidase T [Amino acid transport and metabolism]
- STM1255: putative ABC transporter periplasmic binding protein [Amino acid transport and metabolism]
- STM1256: putative ABC transporter [Amino acid transport and metabolism]
- ynfK (STM1489): putative dethiobiotin synthase [Coenzyme transport and metabolism]
- STM1499: putative dimethyl sulfoxide reductase, chain A1 [Energy production and conversion]
- ydfZ (STM1509): putative cytoplasmic protein [Function unknown]
- ompW (STM1732): outer membrane protein W [Cell wall/membrane/envelope biogenesis]
- narG (STM1764): nitrate reductase 1, alpha subunit [Energy production and conversion]
- narK (STM1765): MFS superfamily nitrite extrusion protein [Inorganic ion transport and metabolism]
- yecH (STM1936): putative cytoplasmic protein [Function unknown]
- cbiA (STM2035): synthesis of vitamin B12 adenosyl cobalamide precursor [Coenzyme transport and metabolism]
- napA (STM2259): periplasmic large subunit nitrate reductase [Energy production and conversion]
- napD (STM2260): periplasmic nitrate reductase [Inorganic ion transport and metabolism]
- napF (STM2261): ferredoxin-type protein [Energy production and conversion]
- glpA (STM2284): sn-glycerol-3-phosphate dehydrogenase (anaerobic), large subunit [Energy production and conversion]
- menD (STM2309): 2-oxoglutarate decarboxylase [Coenzyme transport and metabolism]
- yfcC (STM2339): putative integral membrane protein [Function unknown]
- yfcZ (STM2390): putative cytoplasmic protein [Function unknown]
- STM2503: putative diguanylate cyclase [Signal transduction mechanisms]
- STM2530: putative anaerobic dimethylsulfoxide reductase [Energy production and conversion]
- yfiD (STM2646): putative formate acetyltransferase [Function unknown]
- hypA (STM2854): guanine-nucleotide binding protein in formate-hydrogenlyase system [Function unknown]
- hypB (STM2855): hydrogenase-3 accessory protein [Transcription]
- hypC (STM2856): putative hydrogenase expression/formation protein [Post-translational modification, protein turnover,and chaperones]
- STM2986: putative integral membrane protein [Function unknown]
- STM3071: putative DNA-binding protein [Function unknown]
- STM3072: putative inner membrane protein [Signal transduction mechanisms]
- STM3073: putative ABC-type cobalt transport system [Inorganic ion transport and metabolism]
- STM3130: putative cytoplasmic protein [Function unknown]
- STM3131: putative cytoplasmic protein [Function unknown]
- hypO (STM3150): putative Ni/Fe hydrogenases, small subunit [Energy production and conversion]
- yhbU (STM3274): putative protease [Amino acid transport and metabolism]
- yhbV (STM3275): putative protease [Post-translational modification, protein turnover,and chaperones]
- yhcC (STM3329): putative FeS oxidoreductase [Function unknown]
- nirB (STM3474): nitrite reductase large subunit [Energy production and conversion]
- pmgI (STM3704): phosphoglyceromutase [Carbohydrate transport and metabolism]
- STM3820: putative cytochrome c peroxidase [Energy production and conversion]
- pepE (STM4190): (alpha)-aspartyl dipeptidase [Amino acid transport and metabolism]
- dcuB (STM4301): Dcu family anaerobic C4-dicarboxylate transporter [Function unknown]
- STM4305: putative anaerobic dimethyl sulfoxide reductase, subunit A [Energy production and conversion]
- frdD (STM4340): fumarate reductase [Energy production and conversion]
- frdC (STM4341): fumarate reductase [Energy production and conversion]
- frdB (STM4342): fumarate reductase [Energy production and conversion]
- frdA (STM4343): fumarate reductase [Energy production and conversion]
- nrdG (STM4451): anaerobic ribonucleotide reductase activating protein [Energy production and conversion]
- nrdD (STM4452): anaerobic ribonucleoside-triphosphate reductase [Nucleotide transport and metabolism]
- STM4502: putative cytoplasmic protein [Function unknown]
- yjjI (STM4566): putative cytoplasmic protein [Nucleotide transport and metabolism]

iModulon: fnr-2 iModulon
Regulator: fnr
Category: Uncharacterized
Overlap with the known regulon: precision 10%, recall 67%
